# Abnormal Snout Morphology (MP:0000443)

Organism: Mus musculus
Source: Enrichr library KOMP2 Mouse Phenotypes 2022
Set type: genes associated with a phenotype
Resource: https://www.mousephenotype.org/

Genes (62):
Hbs1l Hsp90aa1 Miga2 Agap1 Kcnq3 Zc3hc1 Ltbp1 Celsr1 Eps8l2 Rab3gap2 Mef2b Rnf168 Bcl3 Vangl2 Lztr1 Nxn Klhdc2 Appbp2 Os9 Slc25a21 Duoxa2 Irx3 Smc3 Sfpq Cyb561
Gsk3a Gmds Smoc1 Sirt1 Ifitm1 Sorl1 Aff3 Setd5 Marchf6 Spred1 Fer Hoxa2 Rhobtb3 Plag1 Trabd2b P3h2 Usp1 Micu1 Sox14 Hipk2 E2f3 Tcf7l1 Cdh11 Apex2 Ropn1l
Npr2 Lrrk1 Bcorl1 Ctdsp1 Daam2 Exoc3l2 Nog F7 Nsd3 Erf Pes1 Abhd5
